Organism: Caenorhabditis elegans
Source: Gene Ontology annotations
Aspect: cellular component
Evidence codes: IBA biological aspect of ancestor; IEA electronic annotation; IPI physical interaction; ISS sequence or structural similarity

Genes annotated directly (8):
- cif-1: part of, IPI PMID:12781129; IEA
- csn-1: part of, IPI PMID:12781129; IBA
- csn-2: part of, IPI PMID:12781129; IBA
- csn-3: part of, IPI PMID:12781129; IPI with csn-1, csn-2, csn-4, csn-6 PMID:12781129; IBA
- csn-4: part of, IPI PMID:12781129; IBA
- csn-5: part of, IPI PMID:12781129; IBA; ISS PMID:12435362
- csn-6: part of, IPI PMID:12781129; IBA
- sem-5 (Sex muscle abnormal protein 5): part of, IBA

GO term: COP9 signalosome
A protein complex that catalyzes the deneddylation of proteins, including the cullin component of SCF ubiquitin E3 ligase; deneddylation increases the activity of cullin family ubiquitin ligases. The signalosome is involved in many regulatory process, including some which control development, in many species; also regulates photomorphogenesis in plants; in many species its subunits are highly similar to those of the proteasome.
Identifier: GO:0008180
Synonyms: COP9 complex; CSN
Parent terms: is a nuclear protein-containing complex
